Organism: Homo sapiens
Source: Probes & Drugs

Targets (7):
- AHR (aryl hydrocarbon receptor): cellular pActivity 5.76
- HPGD (15-hydroxyprostaglandin dehydrogenase): biochemical pActivity 4.65
- KDM4E (lysine demethylase 4E): biochemical pActivity 4.4
- NPC1 (NPC intracellular cholesterol transporter 1): biochemical pActivity 5.25
- RAB9A (RAB9A, member RAS oncogene family): biochemical pActivity 5.45
- SMN1 (survival of motor neuron 1, telomeric): biochemical pActivity 4.45
- TSHR (thyroid stimulating hormone receptor): biochemical pActivity 5.4

Compound: WAY-309280
